Relations of Homo sapiens MIR34B in curated interaction databases, through Pathway Commons

MIR34B interacts with ADARB1 (BioGRID) [PMID 28431233]; AIMP1 (BioGRID) [PMID 28431233]; AIMP2 (BioGRID) [PMID 28431233]; APOBEC3B (BioGRID) [PMID 28431233]; AQR (BioGRID) [PMID 28431233]; ATF1 (BioGRID) [PMID 28431233]; ATXN2 (BioGRID) [PMID 28431233]; ATXN2L (BioGRID) [PMID 28431233]; C1QBP (BioGRID) [PMID 28431233]; CDC5L (BioGRID) [PMID 28431233]; CELF1 (BioGRID) [PMID 28431233]; CELF2 (BioGRID) [PMID 28431233]; CPSF1 (BioGRID) [PMID 28431233]; CPSF7 (BioGRID) [PMID 28431233]; DARS1 (BioGRID) [PMID 28431233]; DDX1 (BioGRID) [PMID 28431233]; DDX21 (BioGRID) [PMID 28431233]; DDX3X (BioGRID) [PMID 28431233]; DHX36 (BioGRID) [PMID 28431233]; DHX37 (BioGRID) [PMID 28431233]; EIF2AK2 (BioGRID) [PMID 28431233]; EPRS1 (BioGRID) [PMID 28431233]; ERAL1 (BioGRID) [PMID 28431233]; ESRP1 (BioGRID) [PMID 28431233]; FAM98A (BioGRID) [PMID 28431233].
MIR34B interacts with FIP1L1 (BioGRID) [PMID 28431233]; FUS (BioGRID) [PMID 28431233]; G3BP2 (BioGRID) [PMID 28431233]; HARS2 (BioGRID) [PMID 28431233]; HNRNPA0 (BioGRID) [PMID 28431233]; HNRNPA1 (BioGRID) [PMID 28431233]; HNRNPA2B1 (BioGRID) [PMID 28431233]; HNRNPA3 (BioGRID) [PMID 28431233]; HNRNPF (BioGRID) [PMID 28431233]; HNRNPH1 (BioGRID) [PMID 28431233]; HNRNPH2 (BioGRID) [PMID 28431233]; HNRNPH3 (BioGRID) [PMID 28431233]; HNRNPK (BioGRID) [PMID 28431233]; HNRNPL (BioGRID) [PMID 28431233]; HNRNPM (BioGRID) [PMID 28431233]; HNRNPR (BioGRID) [PMID 28431233]; IARS1 (BioGRID) [PMID 28431233]; IGF2BP1 (BioGRID) [PMID 28431233]; IGF2BP2 (BioGRID) [PMID 28431233]; IGF2BP3 (BioGRID) [PMID 28431233]; KARS1 (BioGRID) [PMID 28431233]; KNOP1 (BioGRID) [PMID 28431233]; LARP7 (BioGRID) [PMID 28431233]; LARS1 (BioGRID) [PMID 28431233]; LIN28A (BioGRID) [PMID 28431233].
MIR34B interacts with LIN28B (BioGRID) [PMID 28431233]; LRPPRC (BioGRID) [PMID 28431233]; MARS1 (BioGRID) [PMID 28431233]; MATR3 (BioGRID) [PMID 28431233]; MSI1 (BioGRID) [PMID 28431233]; MSI2 (BioGRID) [PMID 28431233]; MTERF3 (BioGRID) [PMID 28431233]; MYEF2 (BioGRID) [PMID 28431233]; NOL6 (BioGRID) [PMID 28431233]; NONO (BioGRID) [PMID 28431233]; NUDT16L1 (BioGRID) [PMID 28431233]; NUDT21 (BioGRID) [PMID 28431233]; NUFIP2 (BioGRID) [PMID 28431233]; PDCD11 (BioGRID) [PMID 28431233]; PIP5K1A (BioGRID) [PMID 28431233]; PLOD1 (BioGRID) [PMID 28431233]; PTBP1 (BioGRID) [PMID 28431233]; PTBP3 (BioGRID) [PMID 28431233]; PTCD3 (BioGRID) [PMID 28431233]; PUF60 (BioGRID) [PMID 28431233]; PURA (BioGRID) [PMID 28431233]; PURB (BioGRID) [PMID 28431233]; QARS1 (BioGRID) [PMID 28431233]; QKI (BioGRID) [PMID 28431233]; RARS1 (BioGRID) [PMID 28431233].
MIR34B interacts with RBFOX2 (BioGRID) [PMID 28431233]; RBM14 (BioGRID) [PMID 28431233]; RBM14-RBM4 (BioGRID) [PMID 28431233]; RBM4 (BioGRID) [PMID 28431233]; RBM45 (BioGRID) [PMID 28431233]; RBM4B (BioGRID) [PMID 28431233]; RTCA (BioGRID) [PMID 28431233]; RTCB (BioGRID) [PMID 28431233]; SART3 (BioGRID) [PMID 28431233]; SF3A1 (BioGRID) [PMID 28431233]; SF3A3 (BioGRID) [PMID 28431233]; SF3B1 (BioGRID) [PMID 28431233]; SF3B2 (BioGRID) [PMID 28431233]; SF3B3 (BioGRID) [PMID 28431233]; SF3B4 (BioGRID) [PMID 28431233]; SFPQ (BioGRID) [PMID 28431233]; SPOUT1 (BioGRID) [PMID 28431233]; STRBP (BioGRID) [PMID 28431233]; SUGP2 (BioGRID) [PMID 28431233]; SYNCRIP (BioGRID) [PMID 28431233]; TAF15 (BioGRID) [PMID 28431233]; TENT2 (BioGRID) [PMID 28431233]; TRA2A (BioGRID) [PMID 28431233]; TRA2B (BioGRID) [PMID 28431233]; TRIM56 (BioGRID) [PMID 28431233].
MIR34B interacts with U2SURP (BioGRID) [PMID 28431233]; UPF1 (BioGRID) [PMID 28431233]; USP36 (BioGRID) [PMID 28431233]; UTP20 (BioGRID) [PMID 28431233]; WDR33 (BioGRID) [PMID 28431233]; XAB2 (BioGRID) [PMID 28431233]; YBX1 (BioGRID) [PMID 28431233]; YBX2 (BioGRID) [PMID 28431233]; YBX3 (BioGRID) [PMID 28431233]; ZFR (BioGRID) [PMID 28431233]; ZNF346 (BioGRID) [PMID 28431233].